# organelle membrane

Organism: Xenopus laevis
Source: Gene Ontology annotations
Aspect: cellular component
Further genes annotated only to more specific terms: 2553
Evidence codes: ISS sequence or structural similarity

A membrane that is one of the two lipid bilayers of an organelle envelope or the outermost membrane of single membrane bound organelle.

Genes annotated directly (3):
- rnf152.L (ring finger protein 152 L homeolog): located in, ISS
- rnf152.S (ring finger protein 152 S homeolog): located in, ISS
- vopp1.S (VOPP1, WBP1/VOPP1 family member S homeolog): located in, ISS

Identifier: GO:0031090
Parent terms: is a membrane; part of membrane-bounded organelle
Child terms with annotated genes: endoplasmic reticulum membrane (822); vesicle membrane (641); organelle inner membrane (394); extrinsic component of organelle membrane (8); nuclear membrane (103); mitochondrial membrane (575); Golgi cisterna membrane (83); trans-Golgi network membrane (12); photoreceptor disc membrane (1); bounding membrane of organelle (1319); perinuclear endoplasmic reticulum membrane (3)
